# MWP complex

Organism: Canis lupus familiaris
Source: Gene Ontology annotations
Aspect: cellular component
Evidence codes: IEA electronic annotation

A protein ternary complex that anchors microtubule minus ends to mitotic spindle pole bodies. The founding complex contains a microtubule anchoring protein (Msd1 in fission yeast), A WD-repeat Wdr8 family protein and and a minus end-directed kinesin.

Genes annotated directly (1):
- WRAP73 (WD repeat containing, antisense to TP73): part of, IEA

Identifier: GO:1990811
Synonyms: Msd1-Wdr8-Pkl1 complex
Parent terms: is a protein-containing complex
